# Zfp644 (zinc finger protein 644)

Organism: Mus musculus
Source: DoRothEA, low-confidence levels D and E
Confidence scale: A (highest, curated) to E (lowest, predicted from motifs or co-expression)

Confidence D, positive mode of regulation (321):
Sptbn1, Zdhhc14, Adk, Astn2, Sqstm1, Upf1, Rhobtb3, Thada, Tyw2, Celf4, Ctbs, Mxi1, Plekhf1, Litaf, Tarbp1, Aldh1a2, Lyrm1, Msr1, Otud3, Disp3, Kcnk1, Epb41, Mrpl48, Prkar2b, Capn2,
Ptbp1, B4galnt4, Mgrn1, Utp11, Baiap2, Rp1, Zfp280d, Stk40, Mtrf1, Pknox1, Laptm5, Rho, Ank1, Ccny, Dlgap4, Adamts14, Mrps27, Tbl1xr1, Ifit3b, Irf2bp2, Mtss1, Thrb, Bhlhe40, Arhgap6, Pde4c,
Stat3, Zmiz1, Fam117a, Hemgn, Flnb, Dlgap1, Tnfaip8, D5Ertd579e, Nr3c1, Hbb-y, Epc1, Plpp3, Prkar1b, Rhoh, Agpat4, Bcas3, Inpp1, Lrrc8b, Iqsec1, Cfap263, Runx1, Chchd6, Zfp36l2, Coro1c, Nfe2,
Elapor2, Ntpcr, Pde9a, Fhl2, Or8g2, Ncoa7, Dnaaf5, Emilin2, Tbcd, Wipi1, Fbxl19, Bcl2l13, Cpq, Wipf3, Eri1, Crppa, Slc4a2, Rabgap1l, Vapa, Trib3, Abhd5, Itga9, Zfp318, Nsmaf, Enox2,
Ankrd33, Lmod3, Pard3b, Sez6, Samsn1, Ksr1, Vps13d, Rin3, Arl5a, Slc7a8, Itpr2, Icam2, Lrrc61, Lhfpl2, Mid1ip1, Pip4k2a, Ccdc85c, Galm, Ptp4a2, Rprd1b, Sde2, Strip1, Herc1, Phactr1, Il18rap,
Fpr-rs4, Zc3hav1, Dusp10, Mcat, Itga8, Cd84, Ubac1, Fpr-rs6, Unc5a, Or8g2b, Zfyve1, Acad9, Morf4l1, Enc1, Susd4, Edaradd, Ascc2, Lemd2, Susd1, Cped1, Zbtb14, Ptpn12, Nnmt, Bloc1s4, H3f3b,
Snx9, Prkd1, Tns3, Slc48a1, Nfix, Itpr1, Nav1, Tanc1, Lrba, Fto, Nbas, Adgrv1, Man2a2, Vill, Pdlim5, H3f3a, Asic4, Ppfia4, Cacnb4, Utrn, Myb, Foxo3, Mapk8, Ap3b2, Snx25,
Nfia, Slc22a23, Anp32b, Ppp1r35, Il10ra, Fam53b, Mme, Hgd, Ern1, Sorbs1, Cmtr1, Pttg1ip, Arhgap22, Mad1l1, Tspan7, Vmp1, Fbxw11, Tmem161b, Fam184a, Armc3, Ncoa1, F2rl3, Slit3, Zfpm2, Xxylt1,
Sipa1l3, Oosp1, Ccdc90b, Mical2, Tbx6, Rapgef5, Gtpbp2, Pfkp, Ctif, Med15, Tjp2, Fam187b, Patj, Chd4, Ddc, Smyd3, Napepld, Usp34, Reln, Wdr64, Mapre3, Gabbr2, Rtp3, Kcnh2, Mvb12b,
Cpeb4, Pgd, Fbxo42, Dpf3, Thrap3, Myh9, Epas1, Gtf2i, Ube3d, Nav2, Nos3, Cdcp1, St3gal2, Tmem150b, Cutc, Znrf1, Clec16a, Mrps22, Klf1, Slc25a37, Map1lc3b, Exoc4, Mir145a, Wscd2, Pdik1l,
Ifit3, Tmem70, Mad2l1bp, Cfl1, Rock2, Macf1, Cnot1, Sectm1b, Clpx, Prpf31, Gabra3, Aff3, Fpr-rs7, Tm9sf4, Rtf1, Pcsk7, Fpr-rs3, Tnfaip3, Asxl1, Pcbp1, Cdyl, Acsm3, Acsl3, St6gal1, Mpdu1,
Adgrb3, Zdhhc13, Ahi1, Plcl1, Map7, Cdh23, Tbx15, Eif1b, Ank3, Wee1, Evl, Arid1b, Zfp217, Kcne4, Wdr11, Rtn4, Fdps, Zmynd8, Ap2s1, Trim69, Pnkd, Izumo1, Prkcb, Xpo6, Stxbp5,
Apba2, Rere, Prag1, Ptprf, Ldlrad3, Ptpn7, Sh3bgr, Dnajb12, Mapkapk2, Kdm3a, Sectm1a, Tgfbr3, Slc34a1, Rbck1, Cplx2, Ano10, Gse1, Fggy, Clip1, Rpgr, Rap1gap
